Organism: Mus musculus
Source: miEAA, TransmiR Transcription factors precursor

microRNAs (435):
mmu-mir-3060, mmu-mir-193a, mmu-mir-8100, mmu-mir-702, mmu-mir-686, mmu-mir-21a, mmu-mir-6899, mmu-mir-340, mmu-mir-6958, mmu-mir-5618, mmu-mir-3102, mmu-mir-6963, mmu-mir-7082, mmu-mir-5135, mmu-mir-19b-1, mmu-mir-7227, mmu-mir-1964, mmu-mir-6994, mmu-mir-7024, mmu-mir-7677, mmu-mir-7672, mmu-mir-3084-1, mmu-mir-7119, mmu-mir-7073, mmu-mir-5101,
mmu-mir-6539, mmu-mir-30c-1, mmu-mir-1892, mmu-mir-719, mmu-mir-7674, mmu-mir-5625, mmu-mir-484, mmu-mir-149, mmu-mir-7650, mmu-mir-12191, mmu-mir-1930, mmu-mir-1934, mmu-mir-5623, mmu-mir-1191b, mmu-mir-678, mmu-mir-26b, mmu-mir-664, mmu-mir-7016, mmu-mir-6912, mmu-mir-7682, mmu-mir-103-1, mmu-mir-7670, mmu-mir-695, mmu-mir-6998, mmu-mir-6965,
mmu-mir-7051, mmu-mir-6921, mmu-mir-7657, mmu-mir-7661, mmu-let-7a-5p, mmu-mir-17, mmu-mir-705, mmu-mir-711, mmu-mir-5134, mmu-mir-6959, mmu-mir-1950, mmu-mir-6937, mmu-mir-574, mmu-mir-7039, mmu-mir-6984, mmu-mir-6922, mmu-mir-7046, mmu-mir-8094, mmu-mir-24-1, mmu-mir-140, mmu-mir-879, mmu-mir-1960, mmu-mir-5125, mmu-mir-7052, mmu-mir-8116,
mmu-mir-7083, mmu-mir-7653, mmu-mir-8105, mmu-mir-3113, mmu-mir-6418, mmu-mir-3077, mmu-mir-6374, mmu-mir-7065, mmu-mir-7080, mmu-mir-1955, mmu-mir-12193, mmu-mir-107, mmu-mir-8103, mmu-mir-5104b, mmu-mir-7085, mmu-mir-9-3, mmu-mir-6905, mmu-mir-1843b, mmu-mir-12202, mmu-mir-5114, mmu-mir-6979, mmu-mir-6956, mmu-mir-6898, mmu-mir-7042, mmu-mir-7659,
mmu-mir-6896, mmu-mir-6944, mmu-mir-7074, mmu-mir-706, mmu-mir-7038, mmu-mir-8101, mmu-mir-8097, mmu-mir-7115, mmu-mir-694, mmu-mir-1271, mmu-mir-12180, mmu-mir-423, mmu-mir-6925, mmu-mir-26a-2, mmu-mir-7037, mmu-mir-7001, mmu-mir-18a, mmu-mir-7090, mmu-mir-1291, mmu-mir-1839, mmu-mir-503, mmu-mir-3086, mmu-mir-7664, mmu-mir-7666, mmu-mir-5615-1,
mmu-mir-877, mmu-mir-6913, mmu-mir-7092, mmu-mir-6908, mmu-mir-5136, mmu-mir-8098, mmu-mir-6236, mmu-mir-452, mmu-mir-8107, mmu-mir-7064, mmu-mir-5116, mmu-mir-3058, mmu-mir-697, mmu-mir-1981, mmu-mir-7061, mmu-let-7f-2, mmu-mir-7035, mmu-mir-7045, mmu-mir-7231, mmu-mir-6987, mmu-mir-3473a, mmu-mir-7079, mmu-mir-5131, mmu-mir-16-2, mmu-mir-3569,
mmu-mir-148b, mmu-mir-704, mmu-mir-7006, mmu-mir-1951, mmu-mir-5129, mmu-mir-6943, mmu-mir-129-2, mmu-mir-301a, mmu-mir-1249, mmu-mir-5621, mmu-mir-1967, mmu-mir-6516, mmu-mir-9-2, mmu-mir-6948, mmu-mir-339, mmu-mir-12185, mmu-mir-3473e, mmu-mir-6935, mmu-mir-3112, mmu-mir-186, mmu-mir-6985, mmu-mir-763, mmu-mir-320, mmu-mir-7057, mmu-mir-425,
mmu-mir-132, mmu-mir-12188, mmu-mir-3057, mmu-mir-9769, mmu-mir-212, mmu-mir-6904, mmu-mir-7017, mmu-mir-1893, mmu-mir-6938, mmu-mir-15b, mmu-mir-7091, mmu-mir-137, mmu-mir-185, mmu-mir-7012, mmu-mir-6909, mmu-mir-7028, mmu-mir-6928, mmu-mir-20a, mmu-mir-3572, mmu-mir-1948, mmu-mir-7662, mmu-mir-7019, mmu-mir-3069, mmu-mir-7647, mmu-mir-7089,
mmu-mir-7030, mmu-mir-23b, mmu-mir-6945, mmu-mir-3094, mmu-mir-1946b, mmu-mir-6931, mmu-mir-191, mmu-mir-7049, mmu-mir-500, mmu-mir-692-2, mmu-mir-6907, mmu-mir-7036b, mmu-mir-7054, mmu-mir-3535, mmu-mir-6541, mmu-mir-3474, mmu-mir-27b, mmu-mir-6967-2, mmu-mir-1929, mmu-mir-1933, mmu-mir-7088, mmu-mir-501, mmu-mir-183, mmu-mir-7668, mmu-mir-6403,
mmu-mir-3062, mmu-mir-7658, mmu-mir-692-3, mmu-mir-6993, mmu-mir-322, mmu-mir-6962, mmu-mir-7669, mmu-mir-6947, mmu-mir-92a-1, mmu-mir-7068, mmu-mir-1958, mmu-mir-5100, mmu-mir-6910, mmu-mir-207, mmu-mir-99b, mmu-mir-6942, mmu-mir-5123, mmu-mir-6929, mmu-mir-6975, mmu-mir-5627, mmu-mir-8106, mmu-mir-9718, mmu-mir-5624, mmu-mir-7077, mmu-mir-7032,
mmu-mir-6916, mmu-mir-7081, mmu-mir-125b-1, mmu-mir-8112, mmu-mir-7237, mmu-mir-6926, mmu-mir-3066, mmu-mir-153, mmu-mir-7654, mmu-mir-6991, mmu-mir-1953, mmu-mir-3076, mmu-mir-345, mmu-mir-6992, mmu-mir-7213, mmu-mir-7008, mmu-mir-546, mmu-mir-1938, mmu-mir-7031, mmu-mir-7067, mmu-mir-6769b, mmu-mir-6902, mmu-mir-12192, mmu-mir-7014, mmu-mir-6918,
mmu-mir-5122, mmu-mir-7665, mmu-mir-8093, mmu-mir-7069, mmu-mir-3098, mmu-mir-8118, mmu-mir-6400, mmu-mir-6936, mmu-mir-33, mmu-mir-3061, mmu-mir-7063, mmu-mir-5710, mmu-mir-1903, mmu-mir-6897, mmu-mir-6966, mmu-mir-7078, mmu-mir-3084-2, mmu-mir-6968, mmu-mir-3103, mmu-mir-362, mmu-mir-7116, mmu-mir-7053, mmu-mir-7025, mmu-mir-3092, mmu-mir-6345,
mmu-mir-7671, mmu-mir-1306, mmu-mir-31, mmu-mir-1b, mmu-mir-5622, mmu-mir-5046, mmu-mir-218-1, mmu-mir-210, mmu-mir-6930, mmu-mir-1932, mmu-mir-6900, mmu-mir-6927, mmu-mir-7663, mmu-mir-7679, mmu-mir-7036a, mmu-mir-6967-1, mmu-mir-342, mmu-mir-1956, mmu-mir-7075, mmu-mir-30e, mmu-mir-6387, mmu-let-7i, mmu-mir-5619, mmu-mir-1945, mmu-mir-7667,
mmu-mir-497b, mmu-mir-6953, mmu-mir-1927, mmu-mir-12205, mmu-mir-19a, mmu-mir-7020, mmu-mir-3618, mmu-mir-6911, mmu-mir-7003, mmu-mir-677, mmu-mir-7018, mmu-mir-6954, mmu-mir-351, mmu-mir-3091, mmu-mir-8120, mmu-mir-6977, mmu-mir-7048, mmu-mir-5133, mmu-mir-6960, mmu-mir-7027, mmu-mir-12197, mmu-mir-7b, mmu-mir-7646, mmu-mir-1942, mmu-mir-6964,
mmu-mir-698, mmu-mir-7118, mmu-mir-6951, mmu-mir-1931, mmu-mir-6952, mmu-mir-7050, mmu-mir-7021, mmu-mir-1192, mmu-mir-3473g, mmu-mir-3473c, mmu-mir-7034, mmu-mir-1982, mmu-mir-12181, mmu-mir-7a-1, mmu-mir-7071, mmu-mir-1947, mmu-mir-872, mmu-mir-505, mmu-mir-3081, mmu-mir-182, mmu-mir-671, mmu-mir-8092, mmu-mir-6988, mmu-mir-491, mmu-mir-1970b,
mmu-mir-224, mmu-mir-101b, mmu-mir-6997, mmu-mir-5620, mmu-mir-7578, mmu-mir-6407, mmu-mir-128-1, mmu-mir-125a, mmu-mir-709, mmu-mir-219a-1, mmu-mir-7687, mmu-mir-7015, mmu-mir-8114, mmu-mir-1949, mmu-mir-147, mmu-mir-3473d, mmu-mir-688, mmu-mir-7022, mmu-mir-693, mmu-mir-5113, mmu-mir-3109, mmu-mir-151, mmu-mir-146b, mmu-let-7e, mmu-mir-103-2,
mmu-mir-7002, mmu-mir-7084, mmu-mir-101a, mmu-mir-130a, mmu-mir-98, mmu-mir-6399, mmu-mir-532, mmu-mir-3064, mmu-mir-188, mmu-mir-12187, mmu-mir-1966, mmu-mir-5121, mmu-mir-3082, mmu-mir-6996, mmu-mir-7026, mmu-mir-761, mmu-mir-1843a, mmu-mir-7041, mmu-mir-12194, mmu-mir-378a, mmu-mir-7655, mmu-mir-7009, mmu-mir-3068, mmu-mir-6371, mmu-mir-7219,
mmu-mir-22, mmu-mir-7675, mmu-mir-6901, mmu-mir-96, mmu-let-7g, mmu-mir-3083b, mmu-mir-6986, mmu-mir-219c, mmu-mir-7648, mmu-mir-1898

microRNA set: Snai1
